Curated Gene Ontology annotations of one organism
Evidence codes: ISS sequence or structural similarity

mitochondrial inner membrane (cellular component, GO:0005743)
- MT-CYB (Cytochrome b): located in, ISS

Organism: Nyctinomops aurispinosus
